intermediate stratum of isLim
Mus musculus (genes given as human orthologs), Harmonizome dataset Allen Brain Atlas Adult Mouse Brain Tissue Gene Expression Profiles

Set type: tissue
Association: gene-tissue associations by differential expression of gene across tissues
Measurement: gene expression by in situ hybridization

High expression (445):
KLK10, ABHD15, DKK1, RUFY1, NEK3, CRYGB, SYCP1, LY6G6D, CLEC11A, RPS27L, UBE3D, NINJ2, FAM221B, EXOSC5, ITIH4, SHROOM4, SUN3, SPATA46, BNC2, ME1, C1orf185, TAMM41, C15orf40, RAB3GAP1, KLRD1,
FMR1, PIGN, TACR2, NEUROD4, BMP2, CYTH4, ADAMTS7, RHOH, TVP23A, TIRAP, SYF2, CYP20A1, PHAF1, FIRRM, NR2E3, PFN4, NT5C2, RPS20, C8A, KCNK5, POR, AEBP1, CXCR5, ATP6V1B1, RENBP,
GEMIN8, PARP14, ZNF711, CYSRT1, DRD5, SPX, RIPOR3, TNKS, DCAF6, OTUD6A, CMTM2, C19orf81, GK, EFEMP1, IL33R, OAS3, PASK, ZNF526, CRYGN, VSX1, PTGER2, IL24, ABCA1, UNC45B, OR5I1,
BCHE, GPR15, SIMC1, TMIE, HPSE, MBD5, NHEJ1, GATAD2A, GRPEL2, LY6G5C, STK33, DDR2, PRKAG3, BRIX1, PDCD2L, PEG3, UBE2L6, KIF4A, LRRC14B, FOXD1, C5orf46, PPL, LRRC75B, TOP1MT, NPAS1,
PKMYT1, GRXCR1, LPCAT2, MYO1F, SLC26A11, ZC3H10, NPNT, GLIS2, SLC16A3, FERMT1, SARNP, COL1A1, TSKS, SERPIND1, BUD23, HTRA2, VGLL1, CRISPLD2, DHX35, TSPO2, MICB, MUS81, PHTF1, UPK1A, NINL,
GPAA1, RPS4Y1, RHBDL2, RPGRIP1L, TCF7L1, MYF5, NAPSA, NT5E, ANAPC1, WASHC4, UBE2C, PAX5, ALDH1A2, EFCAB9, IRX3, MMP10, CIMIP6, OR13D1, DECR1, OR4B1, STYK1, TUSC1, SMIM1, COXFA4L3, KCNMB2,
LPO, DENND1C, PLCH1, TNNI2, RAC3, APOH, SERPINB7, UGT1A1, GPC5, KRT79, COXFA4L2, IRX4, GRAMD2A, UNC13C, C3AR1, PLIN5, CEP250, ITM2A, UBE4A, AWAT2, DDX51, NXT2, PEDS1, XAF1, TEX56P,
YOD1, CECR2, SLC6A20, ZNF449, TMCO6, NOX4, C7, DPY19L4, OR2AG1, ADA, RWDD1, CDCP1, BEGAIN, EDN1, SGF29, KCNK6, LRRC24, TIFA, GIGYF2, SLC66A1, LYG1, RPL13, FEN1, LTBP4, GATA6,
WTAP, EYA2, CYP3A7, OAS2, CTSE, ZSCAN22, WNT3A, UPP1, ATXN3, PROS1, QTRT2, PWWP2B, STMND1, ANKRD44, SPMIP5, FDXACB1, SPCS1, SLC6A12, SH3BP2, WRN, ARL9, CFAP184, PTH2R, OR51D1, CCDC87,
S100A14, ALOXE3, MRO, CLEC4M, PLAT, SLC43A1, BEST1, HK3, ANKK1, GGPS1, NID1, CLPSL2, HELB, HEPH, SPIDR, ACSM2A, IFI16, JMY, MFNG, ARMC12, RPS18, ANPEP, SPAG11B, DUT, PCID2,
TEX36, DAB2, SUGT1, KRTAP13-2, PLD4, MYL9, ACHE, MRC2, ITGAE, SLC7A6, ZFP36, SOCS4, TERF2IP, DOCK5, LDLRAD3, BANF1, JHY, AZI2, FTO, C19orf38, PKP4, FAM180A, COMMD1, SPINT1, COL1A2,
TTC3, IGHMBP2, AIRIM, FAM167B, TMEM71, SLC41A1, WDR35, GPR39, NAP1L5, ARMH3, LCP2, MMS22L, COMTD1, CNOT6, LOXL4, LILRB4, TPD52L3, GALK1, MEGF6, ATP4B, NEK4, PRDM9, MEX3C, ITFG1, SPEM1,
S1PR2, ZPLD1, ZNF551, EGFL8, ZNF778, CHAT, PGK2, PRF1, CCDC182, RFT1, EGFLAM, UVSSA, TRPM8, CPA2, ADAMTS2, SNX4, IL38, LZTS2, RP1, BFSP1, PLCXD3, TTC21B, RWDD4, RTL4, TMX4,
TNFRSF18, MAD2L1BP, RRN3, NDN, PSMB9, HP, CFH, MGAT4C, ALOX5AP, GFOD2, MAN2C1, KLHDC7A, RALGDS, SHMT2, GLI3, XPO4, NR6A1, PABPC1L, OR51F2, PCDH10, IRX2, GATA4, CHRDL1, FAM3B, PCED1B,
FCHSD2, TBX19, COL13A1, MCOLN3, DIAPH3, LTB, AP1M2, BPGM, RHOBTB1, PBK, ART1, GMNC, GLMN, TRAM1, TMEM267, POMT1, EMILIN1, SLC47A1, ARSI, NEK2, ACKR5, RILP, SF3B4, SUCLG2, POLG2,
PFKFB1, SBK3, TPRG1L, RRP1B, THBD, TRAF1, IKBIP, TIMP1, SYNJ1, TRIP6, RAB9B, NRN1L, LIPM, CITED1, HOXC9, ALG8, TCIM, CSE1L, SCAMP1, SGK2, GNGT2, CST5, LNPEP, C16orf78, TLE6,
MED30, ARSK, IQCB1, C2CD4C, ABCA6, ZIK1, C1orf56, NMI, NIBAN2, GPSM1, OR6F1, POU2AF2, BCAS1, NUP210L, UGT3A1, INO80C, SAXO5, SLC6A13, TMEM86B, TRMT44, SPATA4, NRL, FAM90A1, AMN, SMOC1,
APOA2, C9orf78, CFAP119, MOGS, FBXW9, VWF, MTX1, ZNF174, METTL13, PQBP1, FAM181B, NUDT17, GK5, IGF2, BPIFB2, VGLL4, HSDL1, CYGB, PDE3B, IL18R1

Low expression (469):
ACVR1C, CFAP299, FILIP1, SMIM23, ENTPD5, TM7SF2, INHBE, SPACA9, MCM4, CSNK1G3, PHF21B, BIRC3, SPATA31G1, DDX3Y, SEPTIN1, CENPN, FANCI, HOXB8, ASCL2, CD79B, TLR9, PHOX2A, BCL3, MR1, PCDH9,
RAVER1, ELF4, PLAC8, ADAMTS6, ATF1, ZC2HC1B, TCTN2, P2RY6, SIPA1L3, SLFNL1, B3GNT3, ZFP3, E2F7, NFIA, YBX1, HES1, DEPDC7, KDM4D, MIER2, DMBT1, UTP25, HEBP2, KLHL32, NAGLU, SLC31A1,
NCOR1, TMEM54, PCDHB5, PIERCE1, SOCS3, RNF224, SALL3, USP43, LAMA4, ZNF395, BICC1, CPA3, EOMES, ADGRF2P, TMEM121, CFAP300, COMMD2, PGLYRP3, TMEM114, DYDC1, COL6A6, PKN2, STRC, TCFL5, ADGRG4,
SLC10A1, C20orf173, MRPS23, C16orf95, PPIL6, ZNF408, TRPM1, XCL1, EPS8L1, WFDC5, VMA22, ZKSCAN5, NEURL1B, MALL, GCNT1, TMEM62, TAS2R7, NUDT22, TM9SF1, METTL21C, CDCA7, TINAG, PRKAB1, CXCR1, PPP1R2,
CETN3, MICU2, TMEM247, CD72, NR2C2AP, CCDC134, RIPK3, DNAJC17, POC1A, TAF12, SLC5A9, CCDC185, DPY19L2, REC114, CPSF4L, ADCY4, MRGPRX3, LY6G6C, PPIL1, CMPK1, C22orf23, TIGD4, ATOH8, SEBOX, BHMT2,
MGAM, LIMD1, CAPSL, MATCAP1, TRIP13, PRAP1, ALG6, GALC, LIPN, WNT3, BPIFB1, PKD2L2, ADAMTS18, APEX2, GPR62, MFRP, SPMAP2, SPRTN, TBX6, PSMD8, NPC1L1, TMEM209, INMT, LMF1, MORN5,
FOXG1, SFT2D2, USP16, TNFRSF8, CHMP2B, ZNF503, MAMSTR, CEP68, TPP2, SULT1C2, TMEM190, ALKBH1, PTGS2, TBX10, OR10V1, DGKG, CCDC178, SIT1, KCNH3, IL20RB, DIO2, L3HYPDH, RAG2, CABLES1, LRP2,
FOXA2, STK3, EDEM1, OTULINL, UPF3B, HDAC4, TLX2, GLT6D1, PLAUR, SLC35D2, PKHD1, XKR5, DNAJC3, C4orf51, ELF3, GSX1, CD300LG, MRPL50, DNAJA4, KIF11, IFT140, NDUFA7, BLVRB, ZNF799, AASS,
AURKB, TRPM5, CPA5, TCEAL7, PGBDF, ZNF428, OR56A4, ASB15, SHMT1, BARX2, HOXD13, ADAM17, HOMER2, SPATA25, PRSS50, ALG9, GABPB2, SLC30A7, MLLT3, POT1, VPS13C, BAG4, XKR9, DAZ2, HIVEP3,
LRRC46, PREX1, CYP21A2, ADGRF1, PCDHB1, GTF2H1, NRAP, PER1, NRM, FAM53C, PCDH8, CDKN2AIP, CIMAP1C, ACMSD, RHBDF1, TRIM11, CIMIP5, RPL7L1, H3C15, NBR1, PRRX1, FAM229B, ZNF511, ANKRD28, ABHD2,
ZNF865, SLC30A5, P2RX2, RABGAP1L, BRIP1, ARL6, BYSL, GREB1L, WASF1, ZBTB2, CFAP58, UFL1, PRPF40B, TNFRSF11B, TUT4, AP5M1, GALNT4, CFAP251, NOTCH4, BRME1, NEXN, FAM117A, NUF2, RAPSN, SLC22A3,
GALNT16, MYCBP, AMER3, MFSD12, OBSCN, CLN6, SLC35D1, DNAJB7, SH3PXD2A, CSTF2T, HEY1, CRPPA, C1D, VEGFD, PID1, CYB561D2, ANKRD45, MED10, LARS2, TTLL9, SPN, CEP20, DYNLT2B, ACTBL2, OR9Q1,
AANAT, PAICS, LEMD3, CACTIN, FCGBP, ALPK2, EMX2, SH2D7, AVPR1A, RNF186, ALDH1A3, SNX5, VIPR1, ZC3H12B, H2AZ2, TYSND1, SELENOO, BACE2, SPTLC3, RAD54L, XRRA1, CALHM4, PON3, CNTLN, IMPG2,
PEAK1, FANCG, DUSP9, DUSP4, GNG12, ADGRF5, CCDC122, ZFX, SRL, HOXB1, RHOC, WIF1, AKR1B10, BACH2, MEPE, FABP3, ACAP2, ISY1-RAB43, TMC4, EFHC1, LEFTY2, PGGT1B, SEMA3G, MARCO, MATN2,
SPECC1L, IL36A, MSH5, POLR2G, ZNF579, SLC22A24, PYY, TMEM40, FBXL6, CXorf66, TMTC3, TAAR5, EIF2S1, UBE2T, OMD, ARHGAP20, LRRC63, DSP, CHEK1, SMG8, TWF2, RALGAPB, NANOS2, DSG3, SERPINA5,
IRF8, CCDC117, ADRA2B, ZFP64, DNAJC14, MCTS1, TMEM72, RHOF, AR, CSPP1, RAB3D, FAM53A, MFSD11, GALR2, LTC4S, AIF1L, SOX13, IL6R, FDXR, DNAH9, TRMT9B, TAF9B, APOB, PILRB, AKAP7,
DTWD1, SPATA24, GNAI3, STX3, CLOCK, FBXO48, SMIM20, C14orf180, SMCO1, TSSK4, CNTN4, HIF3A, SRD5A3, CFAP52, TMEM52, CYB561D1, SLC25A31, MARS2, BRAP, EPS8L3, THEMIS, DDAH2, NR0B2, PCDHB14, ALOX5,
FAM81B, MINDY1, MID1, PDIA2, SYDE2, TMA7, TBC1D10C, PTGR1, UTP18, GABPA, ICAM1, ADAM19, UXT, FAM216A, PLAAT5, PIGF, CLEC4A, HDGFL2, CACNA2D4, CCDC13, MIA2, KDM5D, STX11, CORIN, CRX,
GADD45B, AP3B1, FNIP2, KIF20A, IMPG1, ARL13A, RPS6KA2, RLIM, CHRAC1, PCDHAC1, C12orf60, TMEM266, TAB2, CAMK1G, ZSCAN10, BIRC5, USP44, LRRTM4, MPL
